Organism: Saccharomyces cerevisiae S288C
Source: Gene Ontology annotations
Aspect: biological process
Evidence codes: IBA biological aspect of ancestor; IEA electronic annotation; IGI genetic interaction; IMP mutant phenotype

Genes annotated directly (11):
- SCD5 (Scd5p): involved in, IMP PMID:8688556
- GRH1 (Grh1p): involved in, IMP (part of cellular response to starvation; has input ACB1) PMID:20156967
- NCE102 (Nce102p): involved in, IMP PMID:8655575
- ACT1 (actin): involved in, IGI with TPM2 PMID:10793147; IGI with TPM1 PMID:10793147; IMP PMID:10793147
- YSY6 (Ysy6p): involved in, IGI with UniProtKB:P0AGA2 PMID:10469658
- DDI1 (Ddi1p): involved in, IMP PMID:21094643
- TLG2 (t-SNARE syntaxin TLG2): involved in, IMP PMID:22753847
- HSE1 (ESCRT-0 subunit protein HSE1): involved in, IMP PMID:17543868
- BUG1 (Bug1p): involved in, IMP PMID:20156967
- VPS27 (ESCRT-0 subunit protein VPS27): involved in, IMP PMID:17543868
- NCE101 (Nce101p): involved in, IGI with STE6 PMID:8655575; IEA; IBA

Genes annotated directly: involved in, IBA (5):
KSH1, RTP1, TVP23, YGR127W, YJL132W

GO term: protein secretion
The controlled release of proteins from a cell.
Identifier: GO:0009306
Parent terms: is a protein transport; is a secretion by cell; is a establishment of protein localization to extracellular region; is a protein localization to extracellular region
